# vesicle organization

Organism: Dictyostelium discoideum
Source: Gene Ontology annotations
Aspect: biological process
Evidence codes: IBA biological aspect of ancestor; IEA electronic annotation; IGI genetic interaction

A process that is carried out at the cellular level which results in the assembly, arrangement of constituent parts, or disassembly of a vesicle.

Genes annotated directly (6):
- DDB_G0271676 (Cdc15/Fes/CIP4 domain-containing protein): acts upstream of or within, IGI with DDB_G0274695 PMID:19409937 | involved in, IBA; IEA
- sarB (ARF/SAR superfamily protein): involved in, IBA
- mgp1 (Cdc15/Fes/CIP4 domain-containing protein): involved in, IBA; IEA
- DDB_G0274695 (Cdc15/Fes/CIP4 domain-containing protein): acts upstream of or within, IGI with DDB_G0271676 PMID:19409937 | involved in, IBA
- DDB_G0271812 (hypothetical protein): involved in, IBA; IEA
- sarA (ARF/SAR superfamily protein): involved in, IBA

Genes annotated directly: involved in, IEA (4):
lvsB mgp3 mgp2 lvsA

Further genes annotated to more specific terms (94):
- drkC (DRK subfamily protein kinase)
- DDB_G0292148 (Arf GTPase activating protein)
- pip5k3 (1-phosphatidylinositol-3-phosphate 5-kinase)
- DDB_G0282209 (type A von Willebrand factor domain-containing protein)
- DDB_G0282233 (hypothetical protein)
- syn7B (hypothetical protein)
- sec23 (hypothetical protein)
- abcG2 (ABC transporter G family protein)
- yipf5 (Yip1 domain-containing protein)
- clmA (ANTH domain-containing protein)
- sec31 (WD40 repeat-containing protein)
- vps8 (RING zinc finger-containing protein)
- DDB_G0269942 (hypothetical protein)
- syn8A (syntaxin 8)
- DDB_G0288569 (hypothetical protein)
- rab11A (Rab GTPase)
- apm3 (clathrin-adaptor medium chain AP-3)
- DDB_G0281627 (Arf GTPase activating protein)
- vmp1 (TMEM49 family protein)
- syn1A (t-SNARE family protein)
- DDB_G0280955 (RabGAP/TBC domain-containing protein)
- syn1B (t-SNARE family protein)
- sybA (synaptobrevin domain-containing protein)
- sybB (synaptobrevin domain-containing protein)
- DDB_G0279731 (hypothetical protein)
- syn10 (hypothetical protein)
- vti1A (v-SNARE family protein)
- DDB_G0292396 (hypothetical protein)
- rab7A (Rab GTPase)
- racH (Rho GTPase)
- DDB_G0294571 (Rab GTPase)
- vps20 (SNF7 family protein)
- rabK2 (Rab GTPase domain-containing protein)
- vps60 (SNF7 family protein)
- xacA (RhoGAP domain-containing protein)
- DDB_G0283855 (hypothetical protein)
- rabN1 (Rab GTPase)
- DDB_G0275331 (hypothetical protein)
- phgA (RabGAP/TBC domain-containing protein)
- DDB_G0283011 (hypothetical protein)
- dnajc13 (hypothetical protein)
- abcG18 (ABC transporter G family protein)
- ap1b1 (adaptor-related protein complex 1, beta 1 subunit)
- ykt6 (longin domain-containing protein)
- prpf4B (DYRK family protein kinase)
- rabN2 (Rab GTPase)
- pikA (phosphatidylinositol-4,5-diphosphate 3-kinase)
- DDB_G0276227 (ADP-ribosylation factor-related)
- rab8A (Rab GTPase)
- dymA (dynamin like protein)
- rab14 (Rab GTPase)
- syn16B (t-SNARE family protein)
- vps11 (7-fold repeat in clathrin and VPS proteins repeat-containing protein)
- DDB_G0285365 (hypothetical protein)
- pikB (phosphatidylinositol-4,5-diphosphate 3-kinase)
- DDB_G0275765 (hypothetical protein)
- DDB_G0283831 (hypothetical protein)
- cap (cyclase associated protein)
- apm1 (clathrin-adaptor medium chain AP-1)
- cpnA (copine A)
- vamp7B (longin domain-containing protein)
- rabK1 (Rab GTPase)
- vti1B (hypothetical protein)
- sodC (superoxide dismutase)
- patA (P-type ATPase)
- DDB_G0271044 (hypothetical protein)
- vamp7A (longin domain-containing protein)
- rtoA (hypothetical protein)
- mhcA (myosin II heavy chain)
- syn5 (t-SNARE family protein)
- rabL (GTP binding protein RARE7L)
- syn8B (hypothetical protein)
- syn16A (t-SNARE family protein)
- vps41 (7-fold repeat in clathrin and VPS proteins repeat-containing protein)
- syn7A (syntaxin 7)
- vps32 (SNF7 family protein)
- vwkA (Alpha kinase family protein)
- DDB_G0268452 (v-SNARE family protein)
- sec24l (hypothetical protein)
- lmpA (lysosomal integral membrane glycoprotein)
- cpnD (copine D)
- rabM (Rab GTPase)
- pcp (hypothetical protein)
- rabK3 (Rab GTPase domain-containing protein)
- vps18 (7-fold repeat in clathrin and VPS proteins repeat-containing protein)
- sec13 (WD40 repeat-containing protein)
- DDB_G0291275 (hypothetical protein)
- rab7B (Rab GTPase)
- sec24 (hypothetical protein)
- lvsD (BEACH domain-containing protein)
- Dd5P4 (RhoGAP domain-containing protein)
- sir2A (NAD(+)-dependent deacetylase, silent information regulator protein family protein)
- cnrF (EF-hand domain-containing protein)
- DDB_G0293712 (longin domain-containing protein)

Identifier: GO:0016050
Synonyms: vesicle organisation
Parent terms: is a organelle organization
Child terms with annotated genes: phagolysosome assembly (19); vesicle budding from membrane (14); vesicle coat assembly (2); vesicle fusion (45); endosome organization (14); contractile vacuole organization (23)
